Organism: Homo sapiens
Source: Probes & Drugs

Targets (9):
- CDK4 (cyclin dependent kinase 4): biochemical pActivity 4.62
- CDK7 (cyclin dependent kinase 7): biochemical pActivity 5.8
- MAPK1 (mitogen-activated protein kinase 1): biochemical pActivity 4.29; cellular pActivity 4.29
- CCNH (cyclin H): biochemical pActivity 5.8
- CDK2 (cyclin dependent kinase 2): biochemical pActivity 6.0
- CCNB1 (cyclin B1): biochemical pActivity 4.64
- CCND1 (cyclin D1): biochemical pActivity 4.62
- CDK1 (cyclin dependent kinase 1): biochemical pActivity 4.64
- CCNE1 (cyclin E1): biochemical pActivity 6.0

Compound: XHPNYYOUZWOWNT-PYUWXLGESA-N
